Organism: Homo sapiens
Source: miEAA, GO Annotations indirect mature

microRNAs (204):
hsa-miR-3154, hsa-miR-6857-3p, hsa-let-7g-5p, hsa-let-7a-3p, hsa-miR-5692a, hsa-miR-134-5p, hsa-let-7f-2-3p, hsa-miR-425-5p, hsa-miR-4665-3p, hsa-miR-3652, hsa-miR-1225-3p, hsa-miR-8485, hsa-miR-4789-5p, hsa-miR-6827-5p, hsa-miR-4525, hsa-miR-6130, hsa-miR-143-5p, hsa-miR-891a-3p, hsa-miR-98-3p, hsa-miR-5698, hsa-miR-6715a-3p, hsa-miR-590-3p, hsa-miR-7111-5p, hsa-miR-5693, hsa-miR-6790-3p,
hsa-miR-4668-3p, hsa-miR-548q, hsa-miR-3163, hsa-miR-381-3p, hsa-miR-190a-3p, hsa-miR-4795-5p, hsa-miR-6730-5p, hsa-miR-4316, hsa-miR-6134, hsa-miR-17-3p, hsa-miR-122-5p, hsa-miR-625-5p, hsa-miR-6751-5p, hsa-miR-580-5p, hsa-miR-6787-3p, hsa-miR-4659a-5p, hsa-miR-378a-5p, hsa-miR-6803-5p, hsa-miR-4430, hsa-miR-6735-3p, hsa-miR-7107-5p, hsa-miR-4308, hsa-miR-6505-5p, hsa-miR-193b-3p, hsa-miR-6499-3p,
hsa-miR-6770-5p, hsa-miR-4659b-5p, hsa-miR-654-5p, hsa-miR-3616-5p, hsa-miR-223-5p, hsa-miR-6867-5p, hsa-miR-4723-5p, hsa-miR-1976, hsa-miR-4443, hsa-miR-4756-3p, hsa-miR-193a-5p, hsa-miR-6791-5p, hsa-miR-4654, hsa-miR-296-3p, hsa-miR-3928-5p, hsa-miR-6782-5p, hsa-miR-6855-3p, hsa-let-7f-1-3p, hsa-miR-6510-5p, hsa-miR-5088-3p, hsa-miR-758-3p, hsa-miR-3919, hsa-miR-510-3p, hsa-miR-1185-2-3p, hsa-miR-7157-3p,
hsa-miR-504-3p, hsa-miR-21-5p, hsa-miR-6127, hsa-miR-3136-5p, hsa-miR-335-5p, hsa-miR-3118, hsa-miR-6728-5p, hsa-miR-5011-5p, hsa-miR-526b-5p, hsa-miR-7109-5p, hsa-miR-6821-3p, hsa-miR-497-5p, hsa-miR-331-3p, hsa-miR-6129, hsa-miR-186-5p, hsa-miR-885-3p, hsa-miR-501-5p, hsa-miR-6769a-3p, hsa-miR-576-5p, hsa-miR-877-3p, hsa-miR-6806-3p, hsa-miR-1277-5p, hsa-miR-4665-5p, hsa-miR-3972, hsa-miR-4676-5p,
hsa-miR-3194-5p, hsa-miR-6126, hsa-miR-1294, hsa-miR-573, hsa-miR-5008-3p, hsa-miR-5683, hsa-miR-3127-3p, hsa-miR-4311, hsa-miR-3927-3p, hsa-miR-382-3p, hsa-miR-6822-3p, hsa-miR-488-3p, hsa-miR-6515-5p, hsa-miR-9500, hsa-miR-183-5p, hsa-miR-6769b-5p, hsa-miR-6769a-5p, hsa-miR-8082, hsa-miR-5088-5p, hsa-miR-4289, hsa-miR-6831-3p, hsa-miR-4650-5p, hsa-miR-4328, hsa-miR-320e, hsa-miR-6828-5p,
hsa-miR-5572, hsa-miR-5010-5p, hsa-miR-1972, hsa-miR-300, hsa-miR-1914-5p, hsa-miR-7515, hsa-miR-4534, hsa-miR-6870-5p, hsa-miR-4468, hsa-miR-6831-5p, hsa-miR-450a-2-3p, hsa-miR-1204, hsa-let-7b-5p, hsa-miR-188-5p, hsa-miR-545-3p, hsa-miR-1248, hsa-miR-1285-5p, hsa-miR-6836-5p, hsa-miR-1249-5p, hsa-miR-4513, hsa-miR-3135b, hsa-miR-1245b-3p, hsa-miR-6797-5p, hsa-miR-129-5p, hsa-miR-92a-2-5p,
hsa-let-7b-3p, hsa-miR-6133, hsa-miR-575, hsa-miR-1234-3p, hsa-miR-6866-3p, hsa-miR-410-3p, hsa-miR-127-5p, hsa-miR-5590-5p, hsa-miR-432-5p, hsa-miR-6737-3p, hsa-miR-2681-5p, hsa-miR-1236-3p, hsa-miR-3134, hsa-miR-574-5p, hsa-miR-6756-3p, hsa-miR-4635, hsa-miR-4451, hsa-miR-6861-3p, hsa-miR-155-5p, hsa-miR-4292, hsa-miR-649, hsa-miR-6801-5p, hsa-miR-1202, hsa-miR-8063, hsa-miR-541-3p,
hsa-miR-10a-5p, hsa-miR-5187-5p, hsa-miR-4666a-3p, hsa-miR-138-5p, hsa-miR-4472, hsa-miR-1-3p, hsa-miR-26b-5p, hsa-miR-18a-3p, hsa-miR-7856-5p, hsa-miR-548as-3p, hsa-miR-340-5p, hsa-miR-4454, hsa-miR-4260, hsa-miR-4776-3p, hsa-miR-4439, hsa-miR-6771-3p, hsa-miR-4769-5p, hsa-miR-6840-3p, hsa-miR-221-3p, hsa-miR-6864-5p, hsa-miR-4447, hsa-miR-6844, hsa-miR-511-3p, hsa-miR-5681a, hsa-miR-3179,
hsa-miR-1275, hsa-miR-6132, hsa-miR-4510, hsa-miR-1185-1-3p

microRNA set: regulation of developmental process (GO:0050793)
